GO term: fibrillar collagen trimer
Species: Mus musculus
Database: Gene Ontology annotations
Description: Any triple helical collagen trimer that forms fibrils.
Identifier: GO:0005583
Parent terms: is a collagen trimer; is a extracellular protein-containing complex; part of fibrillar collagen complex
Child terms with annotated genes: collagen type I trimer (2); collagen type II trimer (1); collagen type III trimer (1); collagen type V trimer (3); collagen type XI trimer (5); collagen type XXIV trimer (1); collagen type XXVII trimer (1)
Aspect: cellular component
Evidence codes: IDA direct assay; IEA electronic annotation; ISO sequence orthology

Genes annotated directly (2):
- Col27a1 (collagen, type XXVII, alpha 1): part of, IDA (part of rib) PMID:17331945; IDA (part of cartilage) PMID:17331945
- Lum (lumican): part of, IEA; ISO

Genes annotated directly: part of, IEA (5):
- Col1a1 (collagen, type I, alpha 1)
- Col3a1 (collagen, type III, alpha 1)
- Col1a2 (collagen, type I, alpha 2)
- Col5a2 (collagen, type V, alpha 2)
- Col2a1 (collagen, type II, alpha 1)

Further genes annotated to more specific terms (5):
Col5a3, Col11a2, Col24a1, Col5a1, Col11a1
